coumarin
Homo sapiens, DSigDB

Evidence: ChEMBL activity

Targets (5):
- CYP2C19 (cytochrome P450 family 2 subfamily C member 19)
- CYP2C9 (cytochrome P450 family 2 subfamily C member 9)
- CYP3A4 (cytochrome P450 family 3 subfamily A member 4)
- CYP2D6 (cytochrome P450 family 2 subfamily D member 6 (gene/pseudogene))
- CYP1A2 (cytochrome P450 family 1 subfamily A member 2)
